GO term: interchromatin granule
Species: Arabidopsis thaliana
Database: Gene Ontology annotations
Description: A class of nuclear body measuring 20-25 nm in diameter and distributed throughout the interchromatin space, linked together by thin fibrils. They are believed to be storage centers for various snRNAs, snRNPs, serine/arginine-rich proteins and RNA polymerase II. A typical mammalian cell contains 25-50 clusters of interchromatin granules. Interchromatin granule clusters do not contain the heterogeneous nuclear RNA-binding proteins (hnRNPs).
Identifier: GO:0035061
Synonyms: ICG
Parent terms: is a nuclear body
Aspect: cellular component
Evidence codes: IDA direct assay

Genes annotated directly (2):
- SCL33 (SC35-like splicing factor 33): located in, IDA PMID:15034145
- SR34 (RNA-binding (RRM/RBD/RNP motifs) family protein): located in, IDA PMID:15034145
